# Coffin-Siris syndrome 3

Organism: Danio rerio
Source: Alliance of Genome Resources disease annotations
Evidence codes: IEA electronic annotation

A Coffin-Siris syndrome that has material basis in an autosomal dominant mutation of the SMARCB1 gene on chromosome 22q11.23.

Associated genes (2):
- smarcb1a (SWI/SNF related BAF chromatin remodeling complex subunit B1a): implicated via orthology, IEA based on SMARCB1 (Hsa), Snr1 (Dme)
- smarcb1b (SWI/SNF related BAF chromatin remodeling complex subunit B1b): implicated via orthology, IEA based on SMARCB1 (Hsa)

Identifier: DOID:0070045
Synonyms: autosomal dominant mental retardation 15; CSS3; INTELLECTUAL DISABILITY, AUTOSOMAL DOMINANT 15; MRD15; SMARCB1-RELATED BAFOPATHY
Parent terms: is a Coffin-Siris syndrome
